# Early Sexual Maturation MP:0003378

Organism: Mus musculus
Source: Enrichr library MGI Mammalian Phenotype Level 4 2024
Set type: genes associated with a phenotype
Resource: http://www.informatics.jax.org/

Genes (9):
Chst8, Cyp7b1, Hoxa5, Lhcgr, Mir505, Mkrn3, Nr0b2, Slc14a1, Taf4b
